Relations of Homo sapiens RTP3 in curated interaction databases, through Pathway Commons

RTP3 interacts with APOBEC3F (BioGRID) [PMID 33961781]; CASC3 (BioGRID) [PMID 33961781]; DIS3L2 (BioGRID) [PMID 33961781]; ELAVL2 (BioGRID) [PMID 33961781]; H1-1 (BioGRID) [PMID 33961781]; HNF4A (BIND) [PMID 14988562]; MOV10 (BioGRID) [PMID 33961781]; PABPC4L (BioGRID) [PMID 33961781]; PUM2 (BioGRID) [PMID 33961781].